GO term: cellular response to xenobiotic stimulus
Species: Candida parapsilosis CDC317
Database: Gene Ontology annotations
Description: Any process that results in a change in state or activity of a cell (in terms of movement, secretion, enzyme production, gene expression, etc.) as a result of a stimulus from a xenobiotic, a compound foreign to the organism exposed to it. It may be synthesized by another organism (like ampicilin) or it can be a synthetic chemical.
Identifier: GO:0071466
Parent terms: is a response to xenobiotic stimulus; is a cellular response to chemical stimulus
Child terms with annotated genes: xenobiotic metabolic process (1)
Aspect: biological process
Evidence codes: IMP mutant phenotype

Genes annotated directly (6):
- ERG11 (sterol 14-demethylase): acts upstream of or within, IMP PMID:38624217
- MRR1 (Mrr1p): acts upstream of or within, IMP PMID:38624217
- FKS1: acts upstream of or within, IMP PMID:37622338
- TAC1 (Tac1p): acts upstream of or within, IMP PMID:38624217
- FKS2: acts upstream of or within, IMP PMID:37622338
- UPC2 (Upc2p): acts upstream of or within, IMP PMID:22192698

Further genes annotated to more specific terms (1):
- AAF1 (C2H2-type transcription factor AAF1)
